Organism: Mus musculus
Source: Alliance of Genome Resources disease annotations
Evidence codes: IEA electronic annotation; TAS traceable author statement

Associated genes (1):
- Ppib (peptidylprolyl isomerase B): implicated, TAS (Ppib<Gt(RST139)Byg>) PMID:24968150; TAS (Ppib<tm1.1Rjb>) PMID:19997487 | implicated via orthology, IEA based on PPIB (Hsa)

Disease: osteogenesis imperfecta type 9
An osteogenesis imperfecta that has material basis in mutation in the PPIB gene on chromosome 15q22.
Identifier: DOID:0110349
Synonyms: OI9; OI, Type IX; Osteogenesis Imperfecta, Sillence Type II-III, Without Abnormality of Type I Collagen; osteogenesis imperfecta type IX; PPIB-RELATED CONDITION
Parent terms: is a autosomal recessive disease; is a osteogenesis imperfecta
